# sphingomyelin phosphodiesterase activator activity

Organism: Candida albicans SC5314
Source: Gene Ontology annotations
Aspect: molecular function
Evidence codes: IBA biological aspect of ancestor

Binds to and increases the activity of the enzyme sphingomyelin phosphodiesterase.

Genes annotated directly (1):
- BPH1 (Bph1p): enables, IBA

Identifier: GO:0016230
Synonyms: neutral sphingomyelinase activator
Parent terms: is a lipase activator activity
